Organism: Homo sapiens
Source: COMPARTMENTS (Jensen lab), experiments channel; confidence from 1 to 5
Aspect: cellular component

Genes annotated directly (2):
- G3BP2 (G3BP stress granule assembly factor 2): confidence 5, HPA
- BTF3 (basic transcription factor 3): confidence 5, HPA

Genes annotated directly: confidence 3, HPA (97):
ADA AHNAK2 AIMP1 AKAP12 ALPL AMPH ANKIB1 APOA4 ASMTL ATG7 ATXN2 BAG3 BORCS6 CALB2 CAST CCDC124 CCN4 CCNB1 CDKN3 CDV3 CFAP119 CFAP157 CNKSR1 CNN3 CNTN5
CORO1B CRYAB CSDE1 DGLUCY DNM1L DOCK3 DOCK5 DPYSL2 EGFR EIF4B EIF4G1 FASN FKBP3 FKBP4 FRYL FSCN1 G6PD GALK1 GARIN2 GARS1 GCN1 HAUS6 ID2 JPT2 KARS1
KIF11 KYAT1 LARP4 LARP4B LCP1 LGALS1 LSMEM1 LTV1 MAP4 MARS1 MYO5C NAPEPLD NDUFAF1 NUDC OTUD3 PDCL PDCL3 PDSS2 PFDN2 PI4KB PKM PLCG1 PPP1R42 PRDX4 PRRC2C
PSMA5 PUM1 PYGL RNH1 RPS15 SLC26A8 SLC9A5 SMAD9 SND1 SPTB TAB1 TACC3 TMC3 TPD52 TXNL1 UBAP1 UBE2C UNK WDR31 YARS1 YBX1 ZC3HAV1L

Genes annotated directly: confidence 2, HPA (3014):
CEP162, SLC22A14, PDZD8, BLM, KIF18A, PLCD4, NAA15, ADNP2, PHB2, SMG7, MEF2C, DALRD3, PSMD10, GIPC2, SKIC3, ACD, TUT4, ANKS1A, ATG4A, KIF13A, RGS5, NBAS, DRAP1, CCM2, CCDC97,
EIF5A, NUP58, VAT1L, ZHX2, TMEM161A, STRAP, PAK3, ZDBF2, MX1, FAM131B, KIF2C, ESYT2, PSMD9, REST, S100A14, EXOC4, HTATIP2, ACIN1, PSME1, MBTD1, CYBRD1, FBXO38, GSTM3, RPL3, CYP2D6,
COL25A1, DEXI, MCM6, ZNF408, ASS1, CNOT7, FAM110B, RPS6KB2, DHRS13, SKA3, DIPK1A, FAM151B, RIPK2, CACNA2D3, PNPLA4, CHMP2A, DPH3, SNX7, NR2F1, CAPZB, MTFR1, VBP1, PPP2R1B, FCHO1, LRRCC1,
ALOX12B, DCPS, CFAP36, BLMH, PPP2R5C, CNOT12, TMTC1, TIMCC, MXD4, ELAC1, APOO, PLAU, SSB, TXLNA, EIF4G3, RECQL5, IFIT1, MANSC1, ERAP1, MB21D2, RPLP1, RAB30, ZMPSTE24, DNAJC7, EME1,
GNB1L, BMPR1A, CCT8, KAZN, WRAP53, HECTD4, OXLD1, CDC45, WWC3, ISCU, UNC45B, ITGA2B, AKR7A2, DDX60L, MOCS2, RGMA, FOXO1, FABP4, TRAPPC4, SHOC2, CASP6, KANSL1, AXIN2, FAM161A, ARFGEF1,
ANKZF1, ADCY10, TBX3, MEIS2, RET, RALGAPA1, MEA1, GPX8, DSE, SERTAD4, SBDS, ICE2, POLE4, MYO10, CARD8, R3HDM1, COQ10B, ENKD1, RMDN2, C18orf54, ALOX12, MAP3K19, OSGIN1, ZNF114, USP18,
PPP2R5E, IST1, GLRX, ZSWIM7, ZC3H7B, DLGAP5, ZBED1, SLK, RTF1, AFG2A, DLEC1, NTN1, USP9X, CPNE4, SIRT1, WDR13, ATP6V0A4, PCMT1, FGF13, RPS14, RETREG2, PPIL4, DCTN6, SKIDA1, IDI1,
MPST, PRDX5, CAPN14, HAUS1, CAMTA1, KLHDC8B, GAPDH, LAMC2, MAN2B1, P2RY2, PCDHB4, GNE, SCGN, SPRY3, NFATC3, TMEM126A, ARK2C, ZNHIT2, PUS10, LRRC14, GSTZ1, TTLL5, BRCA1, ACMSD, TES,
RSAD1, PRTFDC1, AHCY, SIGLEC10, DIMT1, QARS1, ALDH3A1, RPL24, DVL2, FBXL3, RPS6KA2, MRPL3, ROM1, ANKRD40, TPP2, MARCHF7, MYRF, PTPRA, PLA2G4A, C9, EDNRB, MCOLN2, LHPP, ARMCX5, ACTL8,
DNAJA2, ZSCAN30, FOXM1, GCC1, APPBP2, HAPLN3, EPOP, ZNF263, BLTP3A, RUFY1, AAR2, NCF2, ZFAND6, EPHX2, MARCKS, CNOT6, ALOX15B, ZNF772, MAU2, PNISR, RETREG3, EHBP1L1, ZNF304, ECM1, ZNF184,
LRGUK, CARMIL1, DCTN3, EIF3B, SMAD4, KCNJ5-AS1, ATG4C, SUCLG1, BMERB1, CHRM1, DOHH, RBP7, MAP3K10, LYPD6, TXNDC11, YWHAE, RBM19, UBQLN2, CTU2, PCNX3, PPP6R3, RPL36, TACC1, RAB3C, ATXN10,
KCNK6, ITGAX, LAP3, ALDH4A1, TPD52L2, KIF5B, PUM2, FARP1, MCRIP1, UBXN4, ANAPC5, XPNPEP1, LARS2, CCDC50, FAM120A, ATRX, RALGAPA2, ELOA, TPT1, GIP, DNAJC24, RNF213, RTCB, TRAPPC2L, CYB5R1,
MOSPD3, CLIC4, NTRK3, SPINT1, TRAPPC8, GRAP2, ARHGEF28, C11orf96, GINS4, PPP1R13B, SHARPIN, DOCK6, MIGA2, HUWE1, KLRB1, NADSYN1, LCMT1, ATG3, CCDC28A, ATP6V0A2, PNPLA7, RDM1, SWI5, C1orf74, PLEKHA7,
EEIG2, GEMIN5, CSKMT, CTSH, MKRN3, HEATR3, USP13, TNK2, CCSER2, CDC20, IL4R, UAP1, ERRFI1, DRC4, SERPINI1, USP5, RPS7, KYAT3, RADX, BICD2, PAQR7, PGLS, KLK5, TCHP, VPS50,
EXOC7, ATP23, GLMN, CRY2, CCDC68, DDX24, XRCC1, RPL10A, MAP2, TRIM69, SLC5A3, UBFD1, CIAO2B, PPP4R4, DHRS7B, INTS12, RPS26, PPP3CA, DACT2, CUL4B, RUBCNL, GYS1, IPO7, TATDN3, ZNF195,
ALMS1, SETD5, KLHL20, RFLNB, POLD1, ATRN, PEG10, HPRT1, LACC1, SQLE, NUAK2, CHORDC1, INPP5B, TEAD1, DHX36, KLHL28, PHACTR4, KIAA1958, EDRF1, ELOF1, CDKL5, FXR2, SHD, ZNF320, TMEM109,
VEPH1, YJU2, FCMR, SLC13A4, TRIML2, MCM10, INVS, EIF2D, EIF2B4, MCPH1, IL15, RLIM, MTAP, COLEC11, SOX8, FABP5, RPL21, FBXO45, SRPK1, TANK, MTSS2, RAC1, CDCA7, GOLPH3L, YWHAG,
FAM169A, GLUL, EXOC8, AAMDC, PLEK2, RNF145, TNPO1, SNAP47, MAGEC1, RPS6KA4, ZBTB2, ACTR6, KCNA10, ECSIT, SRP54, PRTG, SNX33, RPS6KA3, KLHL41, TENT5A, AKAP13, ARK2N, DLST, PPCDC, ABHD13,
WDR12, TXNDC5, MOAP1, YLPM1, ACTL6A, EFNB2, ERICH4, ERBB2, LZTFL1, PGD, HSPA4, APAF1, SERPINE1, WDR26, MRPS10, ELP5, GPR61, UQCC3, LIN28B, DQX1, LRCH3, FMNL1, SV2A, TPST1, PARD6B,
DNAH6, NKAPD1, RPP25L, COPA, PRR33, DEAF1, RPS6, SMC4, TFEC, KCNH1, SPRYD3, CRYBG1, ABCB1, ZNF770, LENG8, HOOK3, PAM, BAG6, CPD, KIF20B, SDS, OSBPL2, IQCH, AGBL5, BNIPL,
CRAMP1, WDR11, EIF2AK2, ZBTB45, CHGA, SLC4A2, UFSP2, PLEC, ZNF77, SSH1, HYI, DCTPP1, LAPTM4A, SYCE1, CZIB, ARMCX6, TTC31, EED, PLEKHM3, SRP72, DNAJC27, PRKRA, MFGE8, PNPO, ANKRD39,
SDR9C7, POGLUT2, ACACA, GMNN, ERAL1, NMT1, RPLP0, RFXANK, ALPK2, ABCC9, CCDC159, SAXO6, SNW1, FLAD1, PRKAB1, RUVBL2, COL6A1, NFKBIE, PNPLA8, BLOC1S4, KPNB1, RGS2, NIT2, PFDN1, TAPT1,
HSPB1, BLOC1S6, CNRIP1, LRRC47, BIRC2, URGCP, DMPK, UNC13B, IL20RA, BCL2L12, ZNF185, TRAF5, MON1B, LRRC45, RPS20, GRIPAP1, ANXA4, PFDN5, NMT2, PLIN3, CEP295, KRT86, MYH9, GCLM, GSDME,
ANXA9, NEDD4, AKAP11, TMOD1, RBM41, ACP7, SAC3D1, SKP1, PRDX6, EFHC1, STXBP4, HDAC4, TRPM1, PPP2R5D, ZNF488, KIF22, SGMS1, ZNF169, TWF1, GTF2IRD1, FIGN, CCDC167, CDK16, CCNT2, RB1CC1,
ZNF354C, ABITRAM, KIF1C, TBCC, EIF4EBP1, NKAP, SLC46A1, TTI2, CEP57L1, LONP1, CEP170, ALKBH2, RPL34, ZNF70, ZNF317, RALGPS2, CAMKK1, C12orf60, TCN2, TRIM47, USP25, IGBP1, MYOM3, TRIOBP, DNAJC18,
LYRM7, AK7, PCBP2, PITPNC1, ATPAF2, ANKRD42, RTL6, FLNA, PEX5, CDK7, PSMD3, HABP4, WHAMM, CLTC, COMMD5, ITGB8, ANTKMT, NAA10, OSBP, MBNL1, TSR2, ARHGAP10, CCDC14, ARHGAP11A, GEMIN8,
HPF1, CDC34, ZMYM2, ZNF436, GSTM2, CNOT6L, IARS2, AIDA, PTS, AP5S1, TTC24, CCDC112, KIF18B, BCAP29, PBXIP1, MIS18BP1, GDPGP1, VPS37A, PQBP1, GCLC, SPATA31F1, AKAP4, AMPD2, RAD54L2, C6orf132,
AZIN2, LRRFIP1, YTHDC2, PTPRS, PAGE1, GOPC, PIGN, FTL, PEA15, GLRX3, ADPRM, FMR1, ZNF614, GPI, YAE1, ZNF280D, POLR3GL, ARHGAP17, IFNLR1, UCHL3, TAF6, CHAC2, TSNAX, MAGEA4, SHC2,
ZNF18, PSME3, MRPS15, EXO5, PASK, COG2, SYN1, STOX1, STXBP5, GSTP1, DSCAM, PTPN12, ARHGEF9, RASSF1, ARHGAP26, TMEM245, SLC39A1, ATP8B4, SLMAP, ZMYND15, LRIG1, PRRC2B, METAP2, HYCC1, SORT1,
ZC3H7A, NUDT16L1, ACP5, NXF1, PIGX, TMUB1, NPRL3, POLR1G, TSLIG2, EIF3D, NR3C1, C5AR1, PDP1, SMAD7, CYP26B1, TRMT2A, ZSCAN31, NFS1, COG6, LY6K, BLVRB, ABR, ARHGDIA, FLNC, FBLN1,
MMP2, BCAR1, MARF1, NMRK1, ARFGAP1, ZFYVE16, RELA, BEX3, EIF5, PSRC1, MON1A, TMOD3, EPS8L2, DHRS11, TMEM121, IL11RA, ZBED5, SPATA7, WNK2, ALG5, EDF1, KCNC4, CFAP107, PLA2G6, TYW3,
STAT1, SLX4IP, ZRANB1, PGBD1, ATXN7-2, SMAP1, TSPYL2, PRKD2, BAIAP2, PRR7, MOB2, FAM53B, PRR4, PLPBP, FAM185A, STX3, PRPSAP2, ZNF236, PRKAG2, TPRKB, RNF168, FANCA, TBC1D2, THRA, VPS8,
PARP12, NTRK2, ZNF160, FAM217B, CYTIP, PPP6R2, HLX, TANGO6, CD81, CCNC, MMP15, TSGA10, DAZAP1, ZUP1, CDK5RAP3, CPT1B, C1orf216, STAU2, ARL4C, ZNF567, RTL4, DUSP3, RFX7, PPHLN1, FSAF1,
UNC45A, PRMT5, SRP68, CLNS1A, OSBPL1A, CAMSAP2, IKBKE, PDAP1, SP4, CAPRIN1, UBE2D2, HSP90AB1, RNF214, INSM2, IL37, PIGB, RELCH, TBC1D2B, GRWD1, NFKBIA, PHF20, RPL8, OIP5, RPS6KB1, AOX1,
SWT1, NUDCD3, KIAA0513, MYH10, TOLLIP, UACA, TAOK2, ARHGAP33, AIP, SNN, CCNG2, ATP5PD, BICRAL, VASH2, CDPF1, SNRNP40, POT1, MAP2K3, UBE2K, SENP2, RPS6KA1, ADGRE5, ZNF174, CNTROB, TIGD4,
ARMH1, SLC12A6, IFRD1, HEYL, MAP3K7, COL6A2, HSPA5, FOXO4, BAIAP2L1, OGT, GPATCH3, KIF5C, RUSC1, PLD5, MCOLN3, PIK3R3, KRTAP25-1, PSMB6, AHCYL1, TANC2, TRIM46, CKAP2, SNX9, ACTR2, RNF26,
NFU1, DGCR8, ENTPD8, SRPK2, ORAI1, MAP1S, HSH2D, FKBP14, ANKRD24, RASSF8, CRYZL1, CLEC16A, UPF3A, CNOT3, CFAP263, FBXO43, CAPNS1, YOD1, MRNIP, ZNHIT6, ZEB2, TSC1, COG3, LSM1, RNF181,
CGB7, FNIP2, TOP3A, LYPD5, SNRNP25, RP9, MAGED1, PABPC1, ZNRD2, WDR6, CBR3, RPL13, LCOR, ZNF23, CLCN6, NT5E, PRKCZ, CDC42EP1, TSSC4, CLMP, CDH1, ITPA, RPAP1, MAGEA1, RRM2,
UBA1, AFG1L, ANXA11, NAA60, FAM43B, GAREM1, MSL2, TOP2B, AKT1S1, LMAN1, CNNM3, EIF2S1, CAPRIN2, CCDC24, AP1G1, PSMC5, SRBD1, OLA1, CRTC3, IKBKB, TRIM8, WARS1, TOPBP1, ZNF518B, OSTM1,
FHOD1, BAG4, PPM1L, MCOLN1, TIFA, SMARCA5, PLAGL2, CDK17, TYK2, SAMTOR, P2RX4, CDC123, MUL1, PROSER2, MRPL2, SEPTIN2, KRT7, HDLBP, SMG9, CFAP418, SNX30, ATP6V1A, FAM13A, CA9, RPL28,
ATP6V1C1, PGGHG, TAMM41, GSPT1, RIC8A, UBL7, PDZD2, CCDC9B, SH3GLB2, COX6B2, NOP58, CCDC121, ZFPM1, PSMC3, CHMP1A, CALML5, SIGIRR, RPGRIP1L, PDZRN3, LARS1, H6PD, STBD1, LIF, FEM1B, ACVR1C,
ZNF599, RNF216, KPNA5, RBFOX2, LYPLAL1, TMEM134, DBNDD2, SLC36A4, CDK1, SORBS3, MVD, CCDC8, PGM3, PIH1D2, HAL, DKK3, FUT8, SREBF1, DYRK2, TRIM14, EPN1, THBS3, HDAC5, PPID, BRAP,
SMAP2, SLC22A23, LONRF1, NIBAN2, ANKRD23, MT-ND3, WEE2, IFT57, OPTN, CHMP2B, ORC1, MMAA, CAP1, RGP1, RIMOC1, PKIG, ZKSCAN8, LRRC75A, GNMT, BEND2, ATG14, CHTF18, PPP1R13L, NABP2, NTMT2,
HSPB8, KYNU, RNF25, PRRC2A, KCNC2, GNAL, LRRC37B, C3orf18, LRRC73, CAPN1, DFFA, ACOT9, ANKRD17, FNDC9, ARHGAP22, LYSMD3, ARB2A, TTC38, DESI1, PNRC1, KIFC2, DYNLT2B, RILPL2, ORAI3, DDO,
RPAP2, TCOF1, DEF8, C16orf96, SDE2, DCUN1D3, CEP126, NUDCD2, POGZ, TADA2B, SH2B2, CAGE1, CLBA1, ZNF2, DNAAF1, EGLN1, RO60, SEC31A, INPPL1, PRSS54, HIP1R, GNA12, FANCG, PSMA6, LAMA1,
RRP7A, OGFOD1, XPA, KATNB1, MSTO1, C3, MARCKSL1, IPO5, RNASEH2A, MLF1, PRPS1, CCT4, CERS3, LARP1B, USP4, ECT2, THSD1, PSMB4, CBLB, MAP4K5, NGEF, PPFIA1, MARCHF10, RSPH3, ZDHHC1,
MAPK1IP1L, HDDC3, ZNF445, PTCD3, NTPCR, ITPRID2, RRM1, SPIRE2, MAP3K2, RRP8, PRKCI, CASK, DDX28, PACSIN3, NAB2, ZFP30, ARPP21, LMBR1, ECD, RFC4, EIF4G2, CFAP95, METAP1, HMGCS1, FEZ2,
TRAM2, STX17, ADIRF, SRGAP2, UNG, RPL35, AAGAB, UAP1L1, TRAPPC3, CPOX, PRKRIP1, RAB3IL1, NUBP1, ERI3, LMO7, PNCK, NCEH1, CEP89, PPM1M, FAM184A, BTN3A3, COASY, PDPK1, LGMN, CENPC,
ZNF394, UBE2L6, PDGFRB, ZSWIM1, IDE, PDE4D, SNAI1, RNF111, DIXDC1, PFN1, KXD1, ETV6, PPIP5K1, CDC23, VIL1, CCT5, FER, GCA, ADIPOR1, SEMA3C, CD79B, ZNF155, PDE8B, SYNCRIP, R3HCC1,
ADD3, RNF126, USP20, NSL1, PREP, SPDL1, IGF2BP3, DTD1-2, TRIM25, BEND7, NPEPL1, JUND, PIP5K1A, JAG2, GRAMD2B, ATP2C1, ZNF598, KLHL25, SARS1, SETD1B, TRADD, POU2F3, RGS14, TBC1D30, FAM114A2,
FST, ITPRIPL2, SLC18B1, PROX1, MIOS, DENND4C, PRKG1, RPL26, ECPAS, SPAG9, SSRP1, DRC8, NAA16, MSI2, CTPS1, NCAPG, STIP1, TOM1, ARMCX3, DDX42, GABPB2, NUDT8, FEZ1, ZNF277, RNF166,
ATXN7L3, RAI14, MAX, WT1, SFT2D1, CAP2, BORCS5, OSTF1, IFT22, H1-4, TRMT1, EPGN, OAS3, POLA1, PEMT, TLE1, FUBP3, CFLAR, ITGB1BP2, RAB13, PIDD1, TNR, FAM193A, CFAP53, KANSL1L,
NPNT, ADAMTS20, KPNA1, GSK3A, LSR, UBAP2L, SCARB2, RMP64, GLT8D2, RPL10, ARMC7, RHOT2, ATIC, SPAG16, INSYN1, CXorf38, RASAL1, BEND3, ELMOD1, GIMAP8, TUSC2, PDPR, USP2, PGRMC2, RILPL1,
SCRN3, RAB15, INTS11, PRPF40B, RIOK1, DKK1, GRAMD1A, STMN1, ASB3, DGKH, TAB3, ZFAND5, HSP90AA1, ZNF821, STRN4, EIF3K, CASP1, ING1, STOML1, ANKRD34A, ZC3H12A, PPP6R1, TUBGCP5, ENO1, DAAM1,
LRRC2, WWP1, MOK, SELENOM, WDR77, LASP1, EIF2B3, WDR59, RNF167, QTMAN, LAYN, CBFB, PRR12, NIT1, PYCR3, NSMCE1, VPS53, SYNPO, PSMC4, BZW2, PXN, EIF2B2, RAP1GAP2, PIK3CA, HUNK,
CCDC25, LRBA, ANKEF1, GPR132, GUF1, ACADL, LRWD1, NCAPD2, CFAP57, ETS1, CHPF, SELENON, GTF2E2, PIGQ, SYTL5, LRIG3, LRRC20, EMC8, TTC17, TBC1D4, UBE2Z, C6orf62, TCTA, SDK1, SCARF2,
TMEM44, ZNF582, SNF8, LARP1, NCK1, ARHGAP39, BCAS4, NDRG1, TNFRSF11A, TXN, CD2BP2, RIGI, RUNX1, KNOP1, RAB11FIP1, FABP2, SH2D5, C9orf40, NFKB2, MSH6, INTS10, GNL3L, PSMD13, SNAP29, SNX3,
GRB14, RIC8B, ZMYM4, COQ9, DENND10, ADAMTS15, GSR, LRSAM1, TSC22D4, CKAP5, AFAP1L2, EDN2, TXLNG, CASP8, TMTC2, PSMC2, TLN2, NCBP1, WDR37, CDCA2, PISD, KCTD21, GSDMA, CWC22, MTHFS,
DNAJC13, MPP1, ZNF181, SYNRG, IFNAR1, EMC2, MTCL2, PIM2, DYNLRB1, AHSA1, RPS28, ERC1, SLC12A1, DDX19A, PSMB10, DIAPH3, SRP19, POLE, CREB3, GART, ARHGEF1, COL16A1, LSS, NAPG, ASTN2,
USP15, ARL14EP, ADCK5, FBXO34, CFAP97, SUCO, WDFY3, CFAP276, RABGAP1L, MESD, ZCCHC7, TSC22D2, EPB41L5, ZRANB3, GK5, WDR1, THUMPD3, TSC2, COQ8B, BIN1, GALNS, TAF4, TRIP13, ALDH9A1, CCN1,
EHBP1, GFOD1, KCTD3, TTC27, EFCAB14, ABCF2, RAB1B, NDOR1, C9orf43, VASP, EPS15, GREB1, CDKN2AIP, FAS, CCT3, BAP1, ASCC3, KDM1A, YES1, TRUB2, OSBPL8, USPL1, C3orf52, PIH1D1, CDC6,
THNSL1, RAPH1, NT5C, ARFGAP2, MPHOSPH9, TPH1, COPS3, GAPVD1, TBCB, PPP1R37, EIF4H, GLE1, CHML, CASZ1, RPL23, ADRM1, PEAK1, CHST10, CRABP2, NINJ2, SLC16A14, STK17B, SRRD, ADAMTS1, RELB,
WDR45B, SP3, C3orf70, GFRA3, TSG101, CCDC57, TSEN2, NEMF, BACE1, EHMT1, IQCE, RPTOR, MAPKAP1, RBKS, BRD10, P4HA2, CIAO1, PER3, SNRPA, SNCB, AIMP2, ZSWIM6, OPA3, TCEAL9, ARMC6,
PGGT1B, SPTBN2, PPP4R2, CAPN6, HERPUD1, PSMB3, STAC3, MTARC2, RPL10L, SMG6, WDR4, GCC2, MYO19, TXNDC9, OTX1, MAP3K1, ADGRD1, BICDL1, HARS2, THBS2, SPIRE1, LTN1, FSTL1, NTMT1, ANKRD12,
S100A16, KDF1, EEF1AKMT1, DUS4L, RIN2, GZMB, LRRN1, C1orf21, ARL6IP6, ITGAV, GRAMD2A, IRF4, DCUN1D2, GPR158, FGF5, HSCB, STON2, BCORL1, MAP3K21, EMC3, CDKN2C, NOTCH3, PIP5KL1, NT5C3A, SNX5,
PIGL, CENPV, BRWD1, BRCA2, GARIN1B, RAB23, BBX, COIL, LHX1, C1QA, USP21, CES4A, PDE5A, NANS, IL1R2, ACVR1B, RHBDL1, CLDND1, RHOBTB1, SLC25A24, RRM2B, AFP, NAA30, TRMT11, WDR89,
CLASP2, NAGK, KLF9, ZBTB14, FLT3LG, EFCAB11, EP300, BICDL2, OTUD4, CWF19L2, ARHGAP40, FARP2, ENAH, ZNF397, MCF2L2, TGM2, ATG2A, ADCY9, HIGD2B, TMEM268, AKR1B1, CENPE, EIF4E2, ZNF768, UBAC2,
SCP2, ANKRD11, ADAMTSL4, ARPC2, WBP1, CLPB, LRRC57, BCL2L14, XRN1, CLCN3, SMOX, NUP43, EVC, LIAT1, IPO9, SMAD1, POLH, DBNL, SPATC1L, AFF3, ATXN2L, PRG4, SHROOM2, CALCOCO1, ARHGAP18,
SLC37A3, MKRN2, TERF2IP, ABTB3, HS1BP3, EPRS1, SLC7A5, MPRIP, TMEM98, SAMD12, TUT7, SCYL1, AGBL3, MMP9, SYMPK, DCBLD1, EIF3I, PREX1, REPS1, CTSV, RANBP9, RPS2, OSBPL10, ABCC8, SACK1G,
DNAJB14, BCR, PPFIBP1, VWCE, KHK, UBE3A, MAST2, DUS2, HOXB2, PATZ1, DNAJC9, NUP205, APEH, SNIP1, ARL3, SMAD5, LUZP1, KRT23, NAV3, CNN2, AFDN, ANXA3, WDCP, MKRN1, TDRKH,
SPAG5, VSIG10, CDKN1B, TBC1D16, SFN, TRMT5, HDAC7, SOX30, MAP3K9, SRSF2, GTF2A1, TSPAN14, RAPSN, MAPRE3, SCIN, KCMF1, SYNPO2L, ZNF322, WASL, CIAO2A, ZBTB33, CKAP2L, DIABLO, RGS16, FCHSD1,
IRS2, ZNF540, PDLIM3, MYOM2, MAP3K8, SOD1, KIF1B, OLFML2A, PKD2, ABCD1, HAP1, NUFIP2, SGK1, SSR3, RNF207, CACTIN, COMMD8, ASZ1, FAU, CEP15, PLCB2, FGFR4, IRF1, AAK1, PDIA5,
CARD6, CASP4, VWDE, ZNF646, RNF19B, ATF4, FIGNL1, METTL1, MYH6, CCDC18, CCDC22, PSMC6, TTBK2, THYN1, CREB3L1, ZFAND1, RREB1, MMP16, RCAN1, MRPL4, SACK1H, CRELD1, COPB2, RPL5, AKAP17A,
C19orf44, NUMB, IGF2BP2, CNPY3, ZNF503, EPS8L1, GPBP1L1, WWTR1, IKZF3, GPBP1, SPATA24, TEX9, OTUD5, OTUD1, SLFN13, ATP6V0B, KIAA0753, ENG, OLFML2B, DARS1, AKAP7, ANXA1, CCDC43, CSK, SNX27,
RPS25, CD2AP, PTK2B, EIF3E, WNT8A, MAN1A1, PNPT1, RARS1, CLPX, ZNF358, CRTAP, S100A13, KNTC1, AKR1A1, YBX3, ZNF536, LIG4, ASPA, SLC2A10, KNSTRN, SHTN1, TFB2M, SIX2, EIF5B, ZBTB4,
GEMIN7, RPE, RCCD1, KPTN, TTC23, ZNF783, TRIT1, FMNL2, ALCAM, CHD9, FTO, LGALS3, FBXW8, LAX1, EAPP, LAMA3, FBLN5, RAB27B, TSPYL6, PITPNM1, SGO1, PYGO1, DNAJB4, CTIF, SERINC1,
EML4, MYO7A, CBL, THAP4, SLC71A2, APOL6, ZNF549, MAGEA11, TBCEL, ARLN, PLB1, SKIC8, ASL, PNMA1, SUGT1, ZDHHC15, ZFP28, PPP1R21, MAP2K4, GLOD4, DEPDC1B, NBEAL1, NEFM, PSMD4, FTCD,
DNAJC15, RPL27A, TNIP2, SFRP5, ABRACL, MEPCE, CUTC, CDK6, CARM1, CCDC82, MDN1, YAF2, MAP2K2, QSER1, DNAJB1, CCDC110, PRL, MIPOL1, NQO1, CTPS2, NPRL2, PSAT1, RGS3, SPRYD7, BOLA1,
RNF146, AHI1, ANKMY1, CRYZ, CPNE5, CAPN2, ZNF622, MEAK7, MRPL28, TEX35, MAPK7, UBAC1, RPL30, MTMR4, GLT1D1, SH3GLB1, UFL1, KRT2, SIRT2, SERPINB3, DENND1B, TYW1, IL13, DNAJA4, PALLD,
AP3B2, CEMIP2, ACSBG2, MTR, SAMD9L, LPGAT1, KRCC1, DHX29, DNM2, STAT2, CCDC175, RWDD2A, NFATC4, ELP2, HSPH1, PSMD8, MYBL1, FAM81A, SNX15, PSMD5, RAP1GDS1, CNP, MYLK, DENND1A, SLC38A7,
NACAD, DCBLD2, TMEM51, PA2G4, MTPN, ANKRD50, RC3H1, THAP10, RUFY3, SMAD3, DNAI1, LSM14B, SNX11, AP4E1, SPAG1, CGB8, MAP7D2, NAA20, ATP6AP2, EEIG1, NAP1L5, CTH, HARS1, ARHGEF18, BBS4,
UQCRC1, ZC3H4, FLYWCH1, C10orf90, FAM131C, GIGYF2, RAB11A, SHC1, DYNC1I2, ECE2-2, NT5DC3, PDLIM5, PARP4, DPP8, BCAN, LSG1, SMN2, TRIM68, S100A2, GID4, NUDT17, CTBP2, C17orf75, EFR3A, APRT,
SPART, NIBAN1, SLC39A13, RAPGEF3, NOL3, GGH, OLFM1, FGD3, DHX30, GALT, PYY, GPN3, TOMM34, ENO3, ARMC9, CTTNBP2NL, SEC16A, RASSF3, TBC1D8B, TFE3, PPM1B, NMBR, LPIN2, TRAF2, MEN1,
NCAM1, XPO1, TYW2, CAPS, HROB, DECR1, EDNRA, MED28, PID1, YPEL5, BHMT, MAP2K1, STAT3, VCF1, GPRASP2, CDC14A, PLXNA1, EIF3M, ARCN1, ELL2, NDRG3, LARP7, CDK5, MACO1, GOLGA4,
PRPF40A, CRMP1, TXNDC2, NUDT1, NVL, VCP, GIT1, LCORL, IRF3, DOK1, WIPI2, SAMD9, MALSU1, DYNC1LI1, KNL1, RIOK3, CCDC152, RPL26L1, LRRK1, PCDH17, CCNQ, DMAC2L, ADAMTS10, SERPINB5, EIPR1,
SIK1, DPYSL3, CTBS, PBK, AMACR, SPG21, SSH3, PAPPA, SVIL, CEP128, XTBD1, TSPAN6, ZNF710, EFCAB13, SHMT1, KCNE5, RNF180, ASPM, SRI, SNRPD2, PAFAH1B2, PEX6, SELENOK, PPP5C, STK16,
ZNF213, ZER1, NUMA1, NSF, MMUT, COPS8, PARP14, MTA1, PSPH, SPR, PMS2, RPS19BP1, ARHGEF12, ABCF3, THUMPD1, ARL6, PAK2, IFITM1, CFAP299, TCP1, STRIP2, ADISSP, AMOTL2, APOL2, ATF7IP,
CST6, PIK3R1, ZNF800, POU1F1, ZSCAN9, SGCB, HGS, MARK4, LRRC71, SPRED1, MICAL1, THOP1, TNS3, SLC35F1, EIF3G, DPP9, PACS1, MRPS16, GUCY1B1, TPO, POLR1A, UMPS, OTUD6B, PTPN4, ETAA1,
TWSG1, METTL21A, SH3GL1, ENTPD5, LRRC46, PEBP1, ABTB1, EFHD2, CRLF3, TMSB4X, APOL1, CCDC106, RPAP3, PAK1, ANAPC16, NARS2, RANGAP1, CMAS, CDR2L, OSBPL9, RNF187, CSE1L, SPATS2L, FAM199X, AARS1,
MAP3K20, BNIP3, ALDH7A1, FAM13C, HARBI1, SPECC1, AFTPH, SCML2, CAMKK2, KIAA0232, CHMP5, DNAJC2, RPP14, HOMER1, PDE3A, FABP7, ITGB7, ZNF780A, PRR15L, MEF2B, GFER, GKAP1, CKAP4, C1orf35, KLC2,
FADD, PDK2, TMEM123, USP14, SLC26A6, RPS23, FUZ, MUC12, B2M, TMEM187, TOMM40, WDR41, ETNK1, TBP, MTMR3, IPPK, LRRC7, RNF208, TMEM237, TARS1, NUP153, ZNF609, SAAL1, STOM, ADAM23,
TADA1, RNASEL, OSBPL7, ZNF79, TFG, NECAB1, FAAP100, CD22, IRS1, MBIP, PRR22, PSMD12, FBXL14, TKFC, SOCS6, SUPT6H, FBXW9, GPR34, GUK1, UBE2L5, PROSER1, NPLOC4, RBM42, ZSWIM8, GPSM2,
SAMD4B, TRMT1L, HERC6, VRK1, PBDC1, STK36, DDAH1, PRKAR2B, ADAM17, MPP3, GRHPR, CSNK1E, NICOL1, GADL1, COPB1, OGDHL, SETD2, KIF24, PRPSAP1, TMEM218, EIF2B1, NKTR, PUS3, FHIP2A, CCDC117,
HSD17B1, IFNGR1, KPNA6, ACACB, SIN3A, DOLK, SCAPER, GYG2, BNC2, AK1, LIMA1, AK5, MYH7, IFI27L2, BUB1B, GDAP1, PFKP, TBC1D15, ACSS2, LIMCH1, STAB2, CLIC3, ZNF366, CPA4, HTT,
IFTAP, MRPS35, SETDB1, TJP2, UBA5, PRRT3, SH2D4A, KRT6B, SIGLEC8, PRMT2IP, DCP1B, BID, CMTR1, PES1, GORAB, MAP3K4, PPTC7, GSDMD, HOXC11, MATCAP2, FKBP15, CDYL2, ZW10, CAB39, FSTL5,
SLC19A3, MYO1D, TMEM97, MTRR, CSTB, CCT2, SYAP1, MIMS2, DDX55, RPL19, SLC31A2, SUDS3, ANKRD27, NCAPH, ELF2, AGO4, FLII, FOXS1, SBNO2, SIRAL1, STUB1, MET, C17orf58, STRN3, CTSF,
TEX264, PHACTR2, MYCBP2, SESN2, ABLIM1, DOCK2, PTGES3, CUEDC2, NHSL1, OAS1, ZNF608, AKT3, CHN1, SERTAD2, CYTH3, NDRG4, AKNAD1, CALCOCO2, VGLL3, MIS18A, ZNF135, MAPRE1, WDR55, TAGLN, MED8,
ERV3-1, LNX2, DNAJC6, RPS29, UGT8, CXXC5, RAB1A, IFT25, ZSCAN2, XPO5, TCF7L2, TRIM5, GLO1, COQ2, SRD5A3, NXN, FTSJ1, HEATR5B, IGFN1, RPL38, NLRP10, DAZL, SCRN1, LANCL2, VAV1,
LLGL2, WDR53, RAB32, TGS1, SASS6, UCHL1, DRC12, IPO4, FGD1, NPDC1, MAGED2, LAMA4, FAF1, PPIB, CDH3, LYSMD4, USP32, HSPA6, GFOD2, ZNF32, BDH2, ZNF500, TAGLN2, TALDO1, UFC1,
FHIP1A, SPATS2, NIP7, ZNF543, PKD2L2, C9orf72, TASOR2, AHNAK, IRF2, KRABD5, IKBKG, BCAR3, COPS9, ZMYND10, KRT18, DNAJC11, MAZ, WFDC2, PYM1, THAP3, EIF2AK4, LDHA, BARHL2, PPP2R1A, CHST3,
BUB1, BRD4, NDRG2, GRHL1, BTRC, ADSS2, PIN1, STXBP1, RENBP, OBSCN, UBAP2, DNAJA1, ERG, SPC25, LMLN, PSMB1, KLK10, MCM3AP, IRAK1, ATP8B1, TBX18, LGI3, GBE1, PDSS1, CFL2,
PARK7, CELSR2, ZNF268, PPP1R9A, RPL14, FKBP8, LRRC39, DENR, RPS24, GALNT11, MPHOSPH8, C14orf119, SHISA3, DYRK1A, MYO18A, GSPT2, SZRD1, SRSF5, RPS3A, HINT1, CDC42EP2, DDHD2, DDIT4, KDM4A, SIAE,
UBTD1, FGF3, CCDC15, PRSS21, HBS1L, PDCD6IP, SYT17, FAIM, CBX4, MCMBP, SNRNP27, CATSPER2, TBC1D22B, ANKMY2, DDX20, OSBP2, FMNL3, CCT7, PLAA, ARHGEF6, ANKRD45, CERS6, CCDC6, NSFL1C, SPHK1,
SLC46A3, ZSCAN22, CORO2A, SASH1, IVNS1ABP, CRACR2A, DDX1, TP53BP2, COL1A1, ZNF507, RPS8, CBY2, CCDC107, MYO9B, UBE2I, GPX4, PIR, TRDN, NRF1, RAD23B, SCPEP1, PSAPL1, MSN, REXO5, SDSL,
PHGDH, FHIP2B, FBN2, SYTL4, NARS1, DOCK1, LAMB1, TAX1BP1, TGFBI, LPIN3, NDST2, NCOA3, NDUFA12, TDO2, MGA, PLCE1, SMIM20, KIAA2012, EIF4A2, VILL, POLQ, ROCK2, EVA1B, UPF3B, PIMREG,
TDRD3, VPS9D1, STK11IP, PAPOLG, PROK1, KCTD9, LRRC10, ST7, CCNB2, IL10RB, TNFRSF21, CABIN1, GALE, ULK1, KLF17, MTFR2, RAB3GAP2, FLCN, GLYATL1, PHPT1, IGDCC4, CUL5, CUEDC1, EIF4E, TLN1,
ING3, MRPL50, KMT2D, TLR5, S100A3, CAPN7, NR1H3, OXSR1, TMEM140, FAM221A, FLACC1, PPIG, TSR3, VEZF1, TERF2, SGSM2, ZNF526, STAT6, MFSD2A, FLNB, ZNF641, ANKRD10, PSMB7, VPS29, LRRC42,
ATP6AP1, RDH14, SH3KBP1, REV1, TNFRSF14, DTX3L, SPATA6, ARHGEF26, DCPH1, RAB3GAP1, SNRNP48, MIF, DDIAS, NEBL, LSM12, ANK2, DTL, BFSP1, CAMK1, GCK, AKAP10, OVOL2, ITGA7, TSPAN15, USP11,
PTPN11, RMI2, RNF14, SLC9D1, ZFAT, EIF2S2, TARS2, PTPMT1, IQCK, RPL18, ARHGEF17, PTDSS2, RPUSD1, NDUFAF6, GFUS, CGB2, R3HDM4, THAP11, CMTM6, GMPS, CCDC102B, PRUNE1, NCKAP1, ATXN7L2, PKN2,
RIPK1, AMDHD2, LCA5L, EXOSC10, POLR2A, PRKCA, METTL13, ERMARD, ZSCAN12, YWHAB, TMEM266, EEF2, TELO2, PRF1, TRIM11, ESD, INPP5J, ABCE1, GRK5, ABCA3, GPATCH1, UBQLN1, KIRREL1, TTK, PRMT2,
PHAF1, SLC68A1, C8orf48, ATP5MJ, SQSTM1, TIAM2, INPP1, TCF3, KLHL7, METTL5, TNNT1, CWC25, DNAJC21, NF2, SKAP2, ATG13, CIAO3, GPC2, C7orf25, ASAP2, CHMP7, CFAP410, OAS2, ATOSA, GCH1,
NFKB1, STAM2, LZTS2, CSTA, HLCS, ARHGDIB, TEKT2, CHPF2, FGL2, TTF1, CUL7, WNK1, C16orf46, DCAF16, CAPN10, HJURP, ADSL, BST2, PDCD5, PLEKHO2, IL16, RPS11, KANSL2, NPM3, ZNF438,
UBE2D4, ACLY, KLHDC1, TIGD7, SNX14, CIP2A, CHD1L, IFT81, DYNC2I2, TBCE, PCM1, DOCK9, RASD2, LDAH, NELFA, TMEM222, ACYP1, TNRC18, IL18, YTHDF2, TGFBR3, KPNA2, ERCC2, TCEA3, PCNT,
VDAC1, TRNAU1AP, ANKS3, IL23A, YKT6, SRP14, HMOX2, ZNF30, BORCS7, NFE2L2, PKNOX1, CDC73, ARSF, RPS21, CRADD, UBE2D1, LIN54, SLC29A1, SLU7, PPP1R3B, TUBD1, CLTB, KIAA0825, IMPDH2, EEF1B2,
NR2C1, NUBP2, EMP2, ANK1, ANAPC7, MAP6D1, RUVBL1, SOS1, TPD52L1, ARL2, HSF1, CCDC83, KIAA0586, RPS10, HOMER2, DDX6, SELP, IRF9, JPH4, ELP1, ZDHHC21, DZIP1L, LMNA, PPFIA4, CDC42EP3,
TIPRL, ABCB11, CDCA7L, PSMC1, SPTY2D1, RPL9, ZC3HAV1, P2RX6, LACTB2, GPR156, CCBE1, VWA5B1, MAPK6, SLC19A2, TMCC3, STK4, TSEN54, MAP7D3, CDC25B, FAM161B, ASNS, BRPF1, ODC1, FREM2, CEP70,
DRG2, ALDOA, MVP, CPSF7, MRI1, HIPK3, HOMER3, ILKAP, WASF2, UTP15, LTA4H, ELMO2, UBE2M, CDC37, IFT52, MYBL2, TMEM132C, ATP2B1, KRT24, MRM3, RPL4, LPP, PRKCH, RBM33, TJP1,
DUSP8, CD207, RRAS2, CDAN1, SEC14L5, IRAK4, G3BP1, N4BP1, DUSP14, CLEC4E, HNMT, HERC3, EPSTI1, TMEM192, METTL16, SENP7, UROD, ASB9, AHR, GPLD1, URI1, DDI2, RNF114, IWS1, MADD,
HMGN3, PI4K2B, CDKL3, TTLL7, ADAMTS14, CEP97, UROS, SAV1, ZBTB26, MBOAT2, CAPN5, MTM1, C1GALT1C1, USP16, PLCXD1, PKN1, OSBPL3, C1orf198, SYNJ2, NLRP14, NRBP2, STK40, MTCL3, PPP1CB, THEM6,
APBA2, MAPK12, RAMAC, TOR1B, RIOK2, ARID5B, MIER2, CLYBL, SLC17A5, FCRLB, SFSWAP, REEP4, DHPS, SUN3, EIF3J, USP31, LIMK1, PAICS, HES6, ARHGAP29, RARRES2, ACAT2, ZNF276, TBL2, GPATCH11,
ZNF830, RAVER2, NQO2, OTOGL, PXDNL, MTMR10, PICK1, RAD51, TFPI, FARSA, HDX, EIF3H, IL12RB2, HYLS1

Genes annotated directly: confidence 1, HPA (1056):
A2M, AAAS, AASDH, ABCA7, ABCB4, ABCC4, ABHD11, ABHD14B, ABHD15, ABHD5, ABI1, ABI3BP, ACADS, ACADVL, ACO1, ACOT7, ACSF2, ACTN4, ACVR1, ADAM11, ADARB1, ADAT2, ADCK2, ADD1, ADK,
AFAP1, AFAP1L1, AGA, AGGF1, AGL, AGPAT5, AGRN, AGTRAP, AHCYL2, AJM1, AJUBA, AK9, AKAP8L, AKAP9, AKTIP, ALAS1, ALDH18A1, ALDH1A3, ALDOC, ALKBH3, ALKBH5, ALS2, AMIGO2, AMOTL1, AMPD3,
AMZ2, ANAPC13, ANKRD37, ANKRD49, ANKRD52, ANKS6, ANO7, ANOS1, APBB3, APC, APOA1, APOB, APOBEC3A, ARAP2, ARF1, ARFGAP3, ARFGEF2, ARHGAP23, ARHGAP4, ARHGAP42, ARID1B, ARID3A, ARL13B, ARL2BP, ARMC3,
ARMC8, ARRDC2, ARSA, ASAP1, ASB7, ASCC2, ASH1L, ATF5, ATF7IP2, ATOSB, ATP11B, ATP13A3, ATP6V0A1, ATP6V1H, ATP8B2, ATXN1, ATXN3L, AURKA, AUTS2, AVL9, B4GALT3, B9D1, BACH1, BANF1, BBOF1,
BCDIN3D, BCL2L13, BCL3, BDH1, BDP1, BEND4, BEX4, BFSP2, BIRC3, BLTP2, BMP6, BNIP2, BORA, BPGM, BPNT2, BRMS1L, BROX, BRWD3, BSPRY, BTBD10, BTBD8, BTG1, C15orf40, C1GALT1, C1orf159,
C1orf56, C1R, C1RL, C2CD2L, C2CD5, C2orf76, C3orf38, C9orf78, CACNA1G, CACNB2, CAMK1D, CAND2, CANT1, CARD10, CARNMT1, CATSPERQ, CBX7, CCDC138, CCDC141, CCDC181, CCDC66, CCND3, CCNI, CD44, CDCA8,
CDH17, CDK11A, CDK13, CDK14, CDKN1C, CDKN2B, CDO1, CDS2, CDYL, CEBPE, CENPI, CEP120, CEP192, CEP350, CEP57, CEP68, CEP85, CES1, CES2, CFAP251, CGAS, CGN, CGNL1, CGREF1, CHCHD1,
CHCHD5, CHCHD6, CHMP6, CHST15, CHUK, CIART, CIBAR1, CIPC, CLEC4G, CLIP1, CLMN, CLP1, CNOT10, CNTRL, COA1, COBLL1, COL2A1, COL4A1, COMMD1, COMMD9, COMTD1, COP1, COPRS, COPS7A, COX10,
CPNE3, CPS1, CREBL2, CRNN, CROCC, CRTC1, CRYL1, CSMD2, CSRNP1, CST3, CSTF1, CTNND1, CTTNBP2, CUL9, CXXC1, CYB5B, CYB5D2, CYP27B1, CYP4V2, CYRIB, DAAM2, DBNDD1, DCAF13, DCAF6, DCAF7,
DCTD, DCTN2, DCUN1D1, DDA1, DDB1, DDX43, DDX51, DDX60, DEK, DENND2D, DEPDC7, DGKE, DHCR7, DHODH, DHRS1, DHRSX, DHX57, DIDO1, DIP2B, DIS3L, DLC1, DLK1, DMKN, DMTF1, DMXL1,
DNAAF5, DNAJB6, DNAJB9, DNAJC8, DNAL4, DNPEP, DNPH1, DNTT, DOK6, DPF2, DRC2, DRC5, DRC9, DRGX, DSN1, DST, DTWD2, DYM, DYNC1H1, DYNC1LI2, DYNC2H1, DYNC2I1, E2F3, EAF1, EEF1AKMT2,
EEF1D, EEFSEC, EFCAB7, EFTUD2, EI24, EIF2A, EIF3A, EIF5A2, ELAVL1, ELK4, ELMO3, EMC10, EML1, EMSY, ENGASE, ENSA, EOGT, EPB41L4B, EPHA3, ERCC1, ERCC6L, ERCC6L2, ERH, ERLIN2, EVI5L,
EVL, EXOC1, EXOSC4, EYA2, EYA4, EYS, EZH2, FAHD1, FAM110C, FAM111B, FAM120B, FAM120C, FAM135A, FAM162A, FAM174A, FAM174C, FAM20C, FAN1, FANCI, FARSB, FAT3, FBRSL1, FBXL18, FBXL2, FBXL20,
FBXO11, FBXO2, FBXO3, FBXO46, FBXO7, FBXO8, FDPS, FERMT1, FHL1, FKBP11, FLOT2, FMO3, FOXC1, FOXP4, FRMD4B, FRMD5, FRMD8, GAD1, GADD45B, GALK2, GANAB, GAS1, GAS6, GBA2, GDPD3,
GEMIN2, GLB1, GLCCI1, GLYR1, GMEB2, GMIP, GNAI2, GNAS, GNPTG, GON7, GP1BA, GPATCH2L, GPATCH4, GPATCH8, GPC5, GPR17, GPS1, GPX2, GSS, GTF2I, GTPBP4, GYPA, GYPC, GZF1, HAUS2,
HAUS7, HCFC1R1, HCFC2, HEXIM2, HIC1, HID1, HIF1A, HIF1AN, HINT3, HIPK1, HMBOX1, HMMR, HNRNPLL, HOMEZ, HOOK2, HOXC6, HRH1, HSF2BP, HSPA4L, HSPBP1, HSPG2, IARS1, IDNK, IDO1, IFI16,
IFI30, IFNE, IFT56, IGFBP3, IGSF3, IKBIP, IKZF5, IL15RA, IL17RA, IL21R, IL24, IL32, IL33, ILK, INF2, ING2, INTS9, IQGAP1, IQGAP2, ISM2, ISYNA1, ITCH, ITGA5, KALRN, KAT2B,
KAT7, KATNAL1, KBTBD4, KCNAB1, KCNJ8, KCNS3, KCTD10, KDM5A, KDM5B, KDM8, KEAP1, KIAA1217, KIF26A, KIF3A, KLC3, KLC4, KLF5, KLHL35, KLHL38, KLK6, KMT2A, KPNA3, KRABD3, LACTB, LAMB2,
LAMB3, LAS1L, LATS2, LBHD1, LEF1, LETM2, LGR6, LIAS, LIFR, LILRB5, LINGO2, LITAF, LMBRD2, LMCD1, LMTK2, LNP1, LNPK, LOX, LPCAT1, LPCAT4, LPXN, LRCH1, LRCH4, LRG1, LRIT3,
LRP1, LRP4, LRRC17, LRRC58, LTBP1, MAD1L1, MAEA, MAF1, MAFB, MALT1, MAMDC4, MAN2A1, MAP4K1, MAP7, MAPKAPK3, MAPKAPK5, MAST4, MAT2A, MBD3L1, MBTPS2, MCC, MCEE, MCM2, MCM7, MCRS1,
MCTS1, MCUB, ME1, MEAF6, MED10, MED21, MED27, MEF2A, MEGF9, MEST, METRN, METTL15, METTL18, METTL25B, METTL9, MEX3B, MFAP1, MFHAS1, MFSD11, MFSD6, MIEN1, MIF4GD, MIIP, MIOX, MISO1,
MKLN1, MLF2, MLLT1, MLLT10, MLLT3, MMACHC, MMP10, MMP24, MMP7, MMS19, MNAT1, MNS1, MORC2, MORN2, MPG, MPHOSPH6, MPI, MPP2, MPP4, MRPS30, MRTFA, MS4A8, MSANTD4, MSI1, MSMP,
MSRA, MSX1, MTBP, MTERF4, MTFMT, MTHFD2L, MTO1, MTURN, MUC3A, MVB12A, MXD1, MXI1, MYBPC1, MYC, MYCBP, MYEF2, MYO5A, MYOD1, MYT1, N4BP2, N4BP2L1, NAA25, NABP1, NANOS1, NAPRT,
NAXD, NAXE, NCKAP5, NCOA4, NDEL1, NECAP1, NEDD9, NEGR1, NEK2, NFX1, NHP2, NINL, NLRP2, NMI, NMRAL1, NOL4L, NOL8, NOL9, NOP9, NPAS2, NPAS3, NPR2, NR4A1, NRSN2, NSUN5,
NUB1, NUDCD1, NUDT18, NUP188, NUP42, NUP50, NUPR1, NUSAP1, OBI1, OCRL, ODAM, OMG, OPA1, ORC2, ORC4, ORC5, OSGEP, OTUD7A, OTULINL, OXSM, P2RY11, P4HTM, PAH, PALS1, PARN,
PARP11, PARP8, PARVA, PAX6, PCBD1, PCBP1, PCDHB6, PCED1A, PCLAF, PCNA, PCOLCE2, PDCD6, PDE12, PDGFC, PDIA6, PDLIM4, PDXK, PDZK1IP1, PER2, PEX19, PGAP3, PGF, PHF2, PHF20L1, PHLDB3,
PHOSPHO2, PHRF1, PHTF1, PHTF2, PHYKPL, PIERCE1, PIGG, PIGR, PIM1, PIP5K1C, PIRT, PKDCC, PKNOX2, PKP3, PLAAT1, PLD2, PLD3, PLEKHA1, PLEKHA4, PLEKHA6, PLEKHG2, PLEKHG4, PLK1, PLTP, PNMA8A,
PNPLA3, PODXL, POLA2, POLR1B, POLR2C, POLR3D, POLR3F, POLR3G, POLR3K, POMK, POPDC3, POR, PPIL6, PPOX, PPP1CA, PPP1R12A, PPP1R2, PPP2R3A, PPP4C, PRAG1, PRC1, PRDM4, PRIMPOL, PRKAA1, PRKD1,
PRKD3, PRMT9, PRNP, PROCR, PRPF3, PSMA4, PSMD14, PTEN, PTER, PTHLH, PTK2, PTMA, PTPA, PTPN1, PTPRO, PWP2, PXK, PYCARD, PYGB, R3HDM2, RAB25, RAB26, RAB3D, RAB9A, RABEP2,
RABL6, RACK1, RAD18, RAD23A, RAET1E, RALBP1, RALGAPB, RALGDS, RANBP17, RANBP3L, RANGRF, RAPGEF1, RARA, RARS2, RASAL2, RBBP4, RBBP9, RBFOX1, RBL2, RBM47, RBPMS, RC3H2, RCC1L, RCHY1, RCOR3,
RESF1, RFC3, RGS12, RHEB, RHOA, RHOF, RHPN2, RIOX2, RIPK4, RIPOR1, RNASEH1, RNF112, RNF125, RNF130, RNF220, RNF7, RNFT1, RPL13A, RPL18A, RPL32, RPP30, RPS6KC1, RSBN1, RSPH1, RSRC2,
RTL5, RTN2, RUNDC1, RUNX1T1, RUNX3, RUSF1, RYR2, SACS, SAMD15, SAMD4A, SAP18, SAPCD2, SATB2, SAXO2, SBF2, SCAF1, SCEL, SCFD1, SCLT1, SCMH1, SCN3B, SDC1, SDC2, SDCBP, SDR39U1,
SDR42E1, SEC14L1, SELENOF, SENP6, SEPTIN7, SERAC1, SERPINA10, SERPINB1, SERPINB8, SETD3, SETD6, SFPQ, SH3BGR, SH3RF3, SH3TC1, SH3TC2, SHFL, SHOC1, SHQ1, SHROOM3, SINHCAF, SIRAL2, SIX5, SKAP1, SKIL,
SKP2, SLAIN2, SLC15A1, SLC16A2, SLC1A1, SLC25A12, SLC25A20, SLC25A36, SLC25A45, SLC28A3, SLC35F6, SLC37A1, SLC38A5, SLC3A2, SLC4A7, SLC7A6OS, SLFN11, SLIT2, SLX4, SMC1A, SMC1B, SMNDC1, SMPDL3B, SMS, SMYD2,
SMYD4, SNAP25, SNAP91, SNAPC2, SNCG, SNRPD3, SNX17, SOCS5, SORBS1, SORCS1, SORL1, SOS2, SPAG17, SPAST, SPATA12, SPATA2L, SPG11, SPICE1, SPIN4, SPMIP3, SPMIP4, SPNS1, SPOCD1, SPRED2, SPRING1,
SPRY4, SPRYD4, SRA1, SRC, SRM, SS18L1, STAMBP, STARD13, STARD9, STK26, STK33, STOML2, STRA6, STRN, STX2, STX6, STX8, STXBP3, STYXL1, SULT2B1, SV2C, SVBP, SYDE1, SYNE1, SYNJ1,
TACSTD2, TANC1, TBC1D5, TBCK, TBX2, TCEANC, TCF4, TCP11L1, TEDC1, TENT4B, TESC, TESMIN, TEX261, TFAP2A, TFIP11, TGFB1, TGFB1I1, TGFB3, THOC1, THOC7, TIA1, TIMD4, TIPIN, TIRAP, TM2D3,
TM4SF18, TMEM120B, TMEM183A, TMEM184B, TMEM205, TMEM214, TMEM258, TMEM37, TMIGD1, TMPPE, TMUB2, TNC, TNFAIP3, TNFAIP6, TNFRSF10A, TNFRSF12A, TNIK, TOR1AIP2, TRAF4, TRAFD1, TRERF1, TRIB2, TRIM21, TRIM29, TRIM35,
TRIM42, TRIM45, TRIM56, TRIM65, TRIM7, TRIP6, TSC22D3, TSEN15, TSLIG3C, TSPAN31, TSPAN9, TSPO, TTC33, TTLL12, TXNDC16, TXNIP, TXNRD2, TYSND1, UBE2F, UBL4A, UBP1, UBR4, UBR5, UBXN11, UEVLD,
ULBP2, ULK4, UPP2, USF3, USP24, USP38, USP45, USP48, USP8, UXT, VAMP7, VEZT, VIRMA, VSIG4, VTA1, VTI1B, VWF, WBP11, WDR62, WDR7, WDR70, WWOX, XPO4, XPO6, XPOT,
XYLT2, YAP1, YEATS4, ZBTB21, ZBTB37, ZBTB41, ZBTB48, ZBTB49, ZBTB8A, ZC2HC1A, ZC3H3, ZCCHC2, ZDHHC17, ZDHHC24, ZDHHC5, ZDHHC9, ZEB1, ZFAND2B, ZFP69B, ZFYVE28, ZIC4, ZNF106, ZNF14, ZNF146, ZNF175,
ZNF25, ZNF250, ZNF251, ZNF266, ZNF280C, ZNF282, ZNF318, ZNF329, ZNF354A, ZNF395, ZNF407, ZNF44, ZNF449, ZNF480, ZNF484, ZNF487, ZNF516, ZNF529, ZNF557, ZNF570, ZNF573, ZNF606, ZNF670, ZNF678, ZNF76,
ZNF776, ZNF8, ZNF81, ZNF891, ZSCAN32, ZYX

Genes annotated directly: confidence 4, HPA (12):
CACYBP, CARS1, FXR1, MAP1B, PABPC4, PSMF1, S100A6, SERBP1, ST13, TTC1, USP10, ZC3H15

Term: cytosol
The part of the cytoplasm that does not contain organelles but which does contain other particulate matter, such as protein complexes.
Identifier: GO:0005829
Parent terms: is a cellular anatomical structure; part of cytoplasm
